Organism: Homo sapiens
Source: ChIP-Atlas target genes
Method: ChIP-seq peaks within 1 kb of the transcription start site, averaged over public experiments; at most 1,000 genes are listed

Genes ranked by mean peak score (1000):
MTRNR2L8, NBPF1, NBN, DHX40, ARHGEF5, ARHGEF35, CYP4F11, GSTO2, CLDND1, PSTK, PCTP, APPBP2, ZNF623, PIP4P2, GDAP1, OSGIN2, ZBTB37, KAT7, SP2, PSMC5, FTSJ3, WASHC5, NSMCE2, LRRCC1, HEATR6,
MDM4, MRPL27, EME1, NFIB, PDXDC1, SGK3, CHMP4C, SLC35B1, HIF1AN, ITPRID2, SLC5A6, HGC6.3, PEX39, ATRAID, DSCC1, RABEP1, ZNF16, CEP126, SLC25A28, USP32, CA13, NOTCH2, MED30, VPS13B, BRWD1,
TMEM106B, MTDH, EPC1, TMBIM4, PABPC1, DECR1, LOC389831, UNC50, GBE1, COA5, GPAM, ENDOV, IMPA1, MPHOSPH6, TCAIM, VIRMA, SERF1B, SERF1A, ATP5F1E, TATDN1, NDUFB9, RBIS, SECISBP2, EXOC5, AP5M1,
ZSCAN22, PGS1, PSMD12, FBXW2, PFKM, SDR42E1, SESN1, LANCL2, CEP57L1, PANK2, TRIQK, FANK1, TMEM68, TGS1, CHMP7, SLF2, COMMD8, RMDN1, CPQ, CACUL1, ARHGEF7, RAB23, PAG1, COQ7, DERL1,
PRDX3, PPM1D, DIMT1, C16orf46, ZNF572, NFYC, SLC35A5, ATG3, BDP1, TIAL1, COPS7B, ANKRD46, HPSE, MRPS28, PCNX4, EXD2, PPP4R2, CFAP418, ARL17B, ARL17A, NCSTN, COPA, TTI1, RPRD1B, MTMR2,
DUSP12, SZT2, MED8, STN1, C8orf76, ZNF451, DDX60, LTV1, ASNS, ICE2, TTLL7, ROPN1, ERLIN1, RNF146, NHLRC2, GOPC, DCLRE1A, DHX33, UTP23, CR2, AGPS, OGA, NDUFAF6, LOC101928764, CLTC,
GOSR2, USP33, SAAL1, PMPCB, ACYP2, UROS, CPNE3, BCCIP, UTP18, MBTD1, C6orf89, THBS4, NOL8, MTX3, CENPP, SRSF2, PDHB, MFSD11, C14orf119, ACIN1, IFNGR1, EBAG9, TRUB1, TRIM25, SLC9A8,
PPRC1, MAT2B, LYRM2, ANKRD36B, PCLO, DTWD2, DNAJC9, DDX23, SMC3, KDSR, ERICH5, ZNF624, PSMD7, MRTO4, EMC1, SENP1, SS18, NEIL3, ITPRIP, CLDN1, M1AP, DPY19L4, GSTO1, GTF2IRD2B, ORC2,
TIMELESS, OCIAD1, CCT2, C1orf53, CCDC175, LRRC37A3, GORASP2, SAXO2, EFL1, PDCD4, SKIDA1, RABIF, MANBA, TPD52, TP53BP2, CEP350, ROPN1B, PPIL1, FEM1B, FAM227B, DTWD1, CEP135, SCAF8, NDFIP2, TCAF1,
STX7, LARP1, ZNF862, PTDSS1, MTERF3, ZNF778, NUP133, TP53RK, FEM1C, AP1AR, SKAP2, CZIB, CXCL2, PGM2, DNAJC10, TNPO1, TCAF2, TRAF6, RAG1, EFR3A, CENPBD1P, AMZ2, STX18, NUBP1, SND1,
NRDE2, NIPAL2, USP15, STEAP2, AASDH, SIKE1, ZNF202, SNAPC5, RBM20, IWS1, ADK, SCYL3, ATP5MG, NUDT4, ERCC6L2, ACTR8, E2F6, NGLY1, SLC25A26, SAYSD1, UBA6, BTF3L4, VRK2, L3HYPDH, JKAMP,
DENND6A, WTAP, SOD2, SSR3, SLC35D1, MRTFB, FABP5, PHOSPHO2, CFAP210, ERGIC3, CYP20A1, CYB5R4, HPF1, EED, NT5DC1, MRPS7, GGA3, FAM174A, CFAP206, PICALM, NDUFV2, MSANTD2, KMT2D, HEATR5B, GPATCH11,
XPC, LSM3, GCA, ANKRD36, STXBP4, COX11, TBC1D31, BUD13, ANKRD36C, RMDN2, OSBPL1A, GXYLT1, FAM149B1, ECD, DMTF1, ZNF24, IGSF9, ZNF212, TRMT6, MPZL3, MCM8, HEATR3, ZNF250, OTUD6B, MAGEF1,
ITGB1, NBPF12, ABLIM1, NOTCH2NLC, ATR, LRRC58, KATNA1, GPHN, BLOC1S2, ADGRG6, ELOC, ABCF1, OXR1, DPP8, TARS3, MTR, LRRFIP2, ANKEF1, WEE1, FBXO27, TOMM34, NUB1, COPS7A, AHR, ZHX1-C8orf76,
ZHX1, TEX10, RIPK2, BORCS7, BANK1, ABCA5, ZFAND3, TMEM41A, NUP85, FZD6, C9orf40, VWDE, TBC1D9, IKZF3, GFM1, ARB2A, COMMD10, ACADM, TTLL4, STAMBPL1, SMAD5, LRRC59, ALKBH3, ARMH3, SAV1,
GOLGB1, ZC3H15, VPS37A, TAF3, SRP19, MRPS11, MRPL46, COX18, CNOT7, ABCD3, PHLDB2, CHUK, ZNF652, PET117, KAT14, CCDC88A, SUMF1, NOD1, ZNF251, SEC22A, HUS1, WDR11, WBP1L, ST3GAL6, PNP,
FRS2, DMAP1, TTC14, ICA1, CBX1, BNIP2, TIFA, P4HA1, NEK9, USP12, SNX11, KRIT1, ANKIB1, ZNF326, RAB11FIP2, GCNT1, DEPTOR, XKR9, LACTB2, GRAMD2B, GLCCI1, GARS1, DDX59, ZKSCAN2, WDR41,
SFXN4, ARSG, SNX16, PLEKHF2, ZNF488, OR2A4, BRIX1, TRIM13, SHTN1, HDHD2, EIF4ENIF1, COQ2, ZBED8, TPR, TNFRSF21, RPL22, ODR4, ITGB3, CALCOCO2, UCK2, PLPP1, SAMTOR, RAB3GAP2, EHBP1, USP45,
PGAP4, PARP14, CCDC91, ZNF655, UCHL5, TFAM, SEL1L, RO60, NUDCD3, EMC2, CDC73, ZNF706, PHF3, CYP4V2, ZNF280D, TIGD6, SAP30BP, RECQL5, RBL1, HSCB, HMGXB3, CHEK2, ARHGEF3, SLC25A32, RABGAP1L,
POLR3B, DCAF13, TERF1, TAF9, SLC16A14, RAD17, CUL5, CTSC, AK6, MTERF2, MAN1A2, PCOTH, MIPEP, INPP5F, ALMS1, UBE2Z, SVIP, CARMIL1, BTF3, BRPF1, ATG10, ADD3, SLC9B2, CAPN7, ARMC2,
PSMA1, PHIP, CLASP2, AGA, TMEM71, PHF20L1, INTS8, ZNF658, TMEM17, RTCA, RPN2, PDE6D, OR2A7, MRPS35, MROH8, HMGCL, TEN1, RBL2, NPEPPS, MVK, ACOX1, ZBTB10, SRCAP, RGPD6, PEX2,
LOC730183, ENTPD7, ZDHHC17, WBP4, TGOLN2, OGFRL1, ITGB3BP, ELF1, EFCAB7, CYP2R1, CCDC6, HSP90AA1, ELAC2, EIF3F, CCDC186, TOM1L1, MTHFD2, DENND1B, CLN5, ZSCAN26, MARCHF7, BMS1, AKAP10, ZCWPW2, VDAC2,
MRPL48, FAM161A, EXO1, AZI2, TFB2M, SMIM10L1, RUVBL1, PRH1-TAS2R14, PDE3B, EEFSEC, CNST, ACVR1, USP38, STAMBP, IREB2, IFRD1, CYTH1, ADSS2, ADCK1, TSPAN12, MATN2, HERC6, FBXW4, CNNM2, CEP83,
XPR1, SPECC1, RAB27B, MON1A, MBNL1, CSNK1A1, COA6, ATP6V1C1, ZFP1, ZBTB49, TMEM87B, RNF14, RCBTB2, NAA30, LYAR, ACBD6, UIMC1, TSTD3P, SMDT1, SEC14L1, LMTK2, BLMH, AGBL3, ABRAXAS2, MAPK1IP1L,
ATP5F1A, USP53, SMPDL3A, NUDT15, MTFR1, MRPL58, MAN2C1, DCBLD2, CCZ1B, CCN3, C7orf25, C16orf95, RBBP6, PHKB, NUP54, LSM6, KIF5B, ITFG1, ANTXR2, SDCBP, AIG1, SERINC3, RAD54B, LRP6, DRC8,
DPH5, CTR9, C1orf115, URGCP, UBE2D4, TRIM37, SLC25A13, NUF2, NOB1, LUC7L3, KTN1, SVOP, SLC35A1, RPS3, PRKAR1A, MYBL1, MIS12, FAM20B, DERL2, C18orf32, UBTD2, SNPH, MND1, GPHRA, FAM204A,
COG2, CA2, ARHGAP19, UBR4, PALLD, GTF2A2, FAM133B, TMEM192, SERTAD2, PLEKHA1, KLHDC10, DMXL1, CENPN, CENPE, TP53INP1, THUMPD3, ETNK1, ZBTB20, STK3, SRSF11, RGS2, REL, POMK, NME6, NFE2L1,
LRRC40, IMPACT, G3BP2, TSLIG2, ZNF507, NPC1, HNRNPA3, GOT1, ARL4A, AARS2, USP47, SIAH2, PDE4DIP, KRCC1, ZFAND1, TRPM6, SMARCA5, SERPINB8, OAT, HINT3, DERA, ADNP, TRIAP1, PSD3, BBS2,
ZNF219, TBCD, UNC13B, TRDMT1, METTL25B, NME2, ISG20L2, IGSF11, CRNKL1, CFAP61, BSDC1, ALDH9A1, AEN, SMIM13, ZNF148, USP17L15, TMEM183A, TMC5, SEC22C, MFN2, LPCAT3, JRKL, DIS3L2, CUTC, COX15,
CCDC82, CAST, TAF1B, STX6, RPP21, RBM12B, PIGW, NET1, MYO19, KRTAP2-3, JPH1, FH, DCUN1D5, CDCA7L, ZNF558, PLPP5, PDS5B, MIS18A, ELMOD2, CCDC126, ANKRD17, WAC, TTC12, TFB1M, SCOC,
RPIA, PIP4K2B, AMACR, MLXIP, HMGCS1, B4GALT5, UQCC2, POLR2M, EXD1, ERMP1, CYRIB, CHP1, ZBTB26, SFXN2, MTX2, LIG3, ARL3, ZNF397, RAB28, PYROXD1, CDK8, UBE3B, SLC39A9, PSMD14, NUCB2,
ERH, CNOT11, SVBP, RAD50, PFN2, GFPT1, ERMAP, TMEM170A, TBC1D5, MSMO1, MIER1, FOCAD, ALG9, SREK1, RASA2, NIPSNAP3A, ITGAV, HPS5, GTF2H1, GPAT3, E2F7, CENPH, ZNG1E, CAAP1, STAT1,
CAT, SGO2, RPAP3, METTL6, KCTD2, GDI2, FDX1, EAF1, CNEP1R1, ATP5PD, ACTR2, AATF, SLC30A9, SACM1L, NEBL, MTHFD2L, FAM162A, MIX23, TRAM1, PELP1, IARS2, CTSL, ALDH3A2, AFF1, TVP23B,
SPOP, SLC4A8, PREP, PDZD8, PAFAH1B2, GDA, DMXL2, TCP11L1, SNX2, PARPBP, NUP37, MET, JMJD1C, HADHB, HADHA, CEP295, CCDC59, UBXN4, FAABTP, SNF8, RPL6, PTPN11, ITGB8, HSPA12A, GLRX2,
ENO4, DYNLT1, SS18L2, SPRYD7, SLC38A1, SH3GLB1, LSM2, LRRC57, HAUS2, DKK1, DDX50, COG7, XTBD1, BLOC1S6, ZNF211, SIK3, FAF1, CTAGE6, CRH, CLK4, CEP112, CCNA2, SLC11A2, PDLIM5, KRTAP2-1,
KBTBD7, CEP192, UHMK1, RNF6, MXD1, DUX4, CTBS, CMBL, STEAP1B, STARD4, RPS6KC1, PIGC, HNF4G, FAM13B, DNAH14, CSRP2, BBS10, ZNF197, TSPYL4, SMAD2, SLC25A12, RNF19A, RBM45, PDCD5, NFKBIZ,
FAM110A, DSE, ZFHX3, TTC23, SNX1, RTRAF, PON2, PIK3R3, NRL, LRRC28, GATAD1, DCAF11, CPD, CHEK1, TRPC4AP, TMEM65, PPP1R2, PGBD2, NUDCD1, NEIL2, TMED8, SQOR, SAMD15, MRPL44, MCM3,
FBXO7, PABIR1, DNAJC3, CCDC112, UMPS, TTLL5, TAF5, STRIP2, NME1-NME2, NME1, LAMC2, IQSEC3, H2BC12, H2AC12, ERG28, CFAP58, URB1, TSGA10, TMED7-TICAM2, TMED7, TEC, SUCO, PELO, ITGA1, C2orf15,
MSH4, FOXO3B, FAM168A, ENSA, CKS2, C10orf88, ARHGAP29, ZNF302, WDFY2, TTLL6, RALGAPA1, RABGEF1, PELI1, CTNNB1, COX20, COQ9, CIAPIN1, ASAH2B, SETDB2, FRG1, EXOG, CHIC2, CAB39L, C2orf42, RFX3,
RAB35, MIA2, KCTD9, CDCA2, STK38L, RBM28, NUDC, GPD2, SPMIP4, B2M, SYS1, STAU2, RAB6A, PLSCR1, FDXR, ERN1, EIF2B2, CLASRP, RAB37, EID2, CREBL2, STRADA, SLC39A6, SDHAF4, RNF38

Factor: CDC45 (cell division cycle 45)
